Organism: Drosophila melanogaster
Source: FlyEnrichr library GO Biological Process GeneRIF Predicted zscore
Set type: genes predicted for the term from their co-expression with genes already linked to it

Genes (29):
AGO1, Cap-H2, Cep135, DIP2, Dscam1, EcR, elav, Fak, fra, jing, kug, kuz, msl-2, nmo, PDZ-GEF, PlexB, pod1, Psi, robo1, robo2, S6kII, sd, spen, Src42A, tara,
TBPH, Tollo, unc-5, Wnt5

Gene set: regulation of cytoskeleton organization (GO:0051493)
